Organism: Mus musculus
Source: Mouse Genome Informatics, Mammalian Phenotype annotations of single-gene genotypes

Genes whose perturbation gives this phenotype (102):
- Abhd13 (abhydrolase domain containing 13): Abhd13<em1(IMPC)Mbp>/Abhd13<em1(IMPC)Mbp>
- Afdn (afadin, adherens junction formation factor): Afdn<em1(IMPC)Mbp>/Afdn<+>
- Agtpbp1 (ATP/GTP binding protein 1): Agtpbp1<atms>/Agtpbp1<atms> PMID:12787314
- Aif1 (allograft inflammatory factor 1): Aif1<tm1Nsib>/Aif1<tm1Nsib> PMID:23929822
- Akap13 (A kinase anchor protein 13): Akap13<tm1Segj>/Akap13<+> PMID:19211510
- anx (anorexia): anx/anx PMID:6595305
- Asxl1 (ASXL transcriptional regulator 1): Asxl1<tm1.1Mjxu>/Asxl1<tm1.1Mjxu> PMID:24255920
- Atl2 (atlastin GTPase 2): Atl2<tm2b(EUCOMM)Hmgu>/Atl2<+>
- Atp7a (ATPase, copper transporting, alpha polypeptide): Atp7a<Mo-ml>/Y
- Atr (ataxia telangiectasia and Rad3 related): Atr<tm1Ofc>/Atr<tm1Ofc> PMID:19620979
- Bag3 (BCL2-associated athanogene 3): Bag3<tm1.1Jhl>/Bag3<tm1.1Jhl> PMID:18840758
- Bbs5 (Bardet-Biedl syndrome 5): Bbs5<tm1b(EUCOMM)Wtsi>/Bbs5<tm1b(EUCOMM)Wtsi>
- Bcl2 (B cell leukemia/lymphoma 2): Bcl2<tm1Dlo>/Bcl2<tm1Dlo> PMID:19651893
- Blnk (B cell linker): Blnk<em1(IMPC)H>/Blnk<em1(IMPC)H>
- Bmal1 (basic helix-loop-helix ARNT like 1): Bmal1<tm1Bra>/Bmal1<tm1Bra> PMID:16847346
- Braf (B-Raf proto-oncogene, serine/threonine kinase): Braf<tm1(ARAF)Urr>/Braf<tm1(ARAF)Urr> PMID:16980614
- Card11 (caspase recruitment domain family, member 11): Card11<em1(IMPC)Ccpcz>/Card11<em1(IMPC)Ccpcz>
- Cfap47 (cilia and flagella associated protein 47): Cfap47<em1(IMPC)Hmgu>/Cfap47<em1(IMPC)Hmgu>
- Cideb (cell death-inducing DNA fragmentation factor, alpha subunit-like effector B): Cideb<tm1Pli>/Cideb<tm1Pli> PMID:17646209
- Clock (clock circadian regulator): Clock<em1(IMPC)Ccpcz>/Clock<em1(IMPC)Ccpcz>
- Col10a1 (collagen, type X, alpha 1): Col10a1<tm1Bhr>/Col10a1<tm1Bhr> PMID:10811836
- Coro1a (coronin, actin binding protein 1A): Coro1a<Lmb3-C57BL/6Scr>/Coro1a<Lmb3-C57BL/6Scr> PMID:17548658
- Csf1 (colony stimulating factor 1 (macrophage)): Csf1<tm1.2Sabw>/Csf1<tm1.2Sabw> PMID:21958845
- Ctss (cathepsin S): Ctss<em1(IMPC)H>/Ctss<em1(IMPC)H>
- Cxcr2 (C-X-C motif chemokine receptor 2): Cxcr2<tm1(IL8RB)Dktr>/Cxcr2<tm1(IL8RB)Dktr> PMID:16094689
- Cxcr4 (C-X-C motif chemokine receptor 4): Cxcr4<tm1.1Bala>/Cxcr4<+> PMID:22438253
- Cyp1a1 (cytochrome P450, family 1, subfamily a, polypeptide 1): Cyp1a1<tm1.1Dwn>/Cyp1a1<tm1.1Dwn> PMID:19047483; Cyp1a1<tm4.1Dwn>/Cyp1a1<tm4.1Dwn> PMID:19047483
- Dcaf15 (DDB1 and CUL4 associated factor 15): Dcaf15<tm1a(EUCOMM)Hmgu>/Dcaf15<tm1a(EUCOMM)Hmgu>
- Dedd (death effector domain-containing): Dedd<tm1Tmiy>/Dedd<tm1Tmiy> PMID:17283331
- Dicer1 (dicer 1, ribonuclease type III): Dicer1<tm1b(EUCOMM)Wtsi>/Dicer1<+>
- Drd2 (dopamine receptor D2): Drd2<tm1Low>/Drd2<tm1Low> PMID:11897683
- Eef1a2 (eukaryotic translation elongation factor 1 alpha 2): Eef1a2<wst>/Eef1a2<wst> PMID:7078649
- Efemp1 (epidermal growth factor-containing fibulin-like extracellular matrix protein 1): Efemp1<tm2Lmar>/Efemp1<tm2Lmar> PMID:17872905
- Eif4g1 (eukaryotic translation initiation factor 4, gamma 1): Eif4g1<em1(IMPC)Hmgu>/Eif4g1<+>
- Epor (erythropoietin receptor): Epor<tm1.2Jtp>/Epor<tm1.2Jtp> PMID:11158582
- Ercc5 (excision repair cross-complementing rodent repair deficiency, complementation group 5): Ercc5<tm1Shm>/Ercc5<tm1Shm> PMID:10022922
- Ets1 (Ets proto-oncogene 1, transcription factor): Ets1<tm1.1Dds>/Ets1<tm1.1Dds> PMID:17339335
- Fastkd2 (FAST kinase domains 2): Fastkd2<tm1b(EUCOMM)Wtsi>/Fastkd2<tm1b(EUCOMM)Wtsi>
- Fbxl3 (F-box and leucine-rich repeat protein 3): Fbxl3<em1(IMPC)Ccpcz>/Fbxl3<em1(IMPC)Ccpcz>
- Fgf9 (fibroblast growth factor 9): Fgf9<tm1b(KOMP)Wtsi>/Fgf9<+>
- Fnip1 (folliculin interacting protein 1): Fnip1<em1(IMPC)Ccpcz>/Fnip1<em1(IMPC)Ccpcz>
- Focad (focadhesin): Focad<em1(IMPC)Bay>/Focad<+>
- Gh (growth hormone): Gh<tm1.1(KOMP)Vlcg>/Gh<tm1.1(KOMP)Vlcg>
- Ghr (growth hormone receptor): Ghr<tm1Jjk>/Ghr<tm1Jjk> PMID:10631109
- Gpc3 (glypican 3): Gpc3<tm1Arge>/Y PMID:11846487
- Grb14 (growth factor receptor bound protein 14): Grb14<tm1Daly>/Grb14<tm1Daly> PMID:14749734
- Gstk1 (glutathione S-transferase kappa 1): Gstk1<tm1Pgb>/Gstk1<tm1Pgb> PMID:21826057
- Gstz1 (glutathione transferase zeta 1 (maleylacetoacetate isomerase)): Gstz1<tm1Pgb>/Gstz1<tm1Pgb> PMID:15277241
- Hoxa9 (homeobox A9): Hoxa9<tm1Mrc>/Hoxa9<tm1Mrc> PMID:17761289
- Igh-J (immunoglobulin heavy chain, joining region): Igh-J<tm1.1Lave>/Igh-J<+> PMID:20018688; Igh-J<tm1.1Lave>/Igh-J<tm1.1Lave> PMID:20018688
- Ighm (immunoglobulin heavy constant mu): Ighm<tm1Cgn>/Ighm<tm1Cgn> PMID:11733579
- Il7 (interleukin 7): Il7<tm1Dnax>/Il7<tm1Dnax> PMID:7699333
- Jak3 (Janus kinase 3): Jak3<m1J>/Jak3<m1J> PMID:30372741
- Kat6a (K(lysine) acetyltransferase 6A): Kat6a<tm1.1Glac>/Kat6a<tm1.1Glac> PMID:19264921
- Klhl6 (kelch-like 6): Klhl6<tm1Sato>/Klhl6<tm1Sato> PMID:16166635
- Lep (leptin): Lep<tm1b(EUCOMM)Hmgu>/Lep<tm1b(EUCOMM)Hmgu>
- Lepr (leptin receptor): Lepr<tm1b(EUCOMM)Wtsi>/Lepr<tm1b(EUCOMM)Wtsi>
- Lig4 (ligase IV, DNA, ATP-dependent): Lig4<tm2.1Fwa>/Lig4<tm2.1Fwa> PMID:20133615
- Ltbp3 (latent transforming growth factor beta binding protein 3): Ltbp3<em1(IMPC)Ccpcz>/Ltbp3<+>
- Lyn (Lyn proto-oncogene, Src family tyrosine kinase): Lyn<tm1Mhi>/Lyn<tm1Mhi> PMID:11672542
- Mdm2 (MDM2 proto-oncogene): Mdm2<tm1Bay>/Mdm2<tm1Mep> PMID:12509446; Mdm2<tm1Mep>/Mdm2<tm1.1Mep> PMID:12509446
- Msi2 (musashi RNA-binding protein 2): Msi2<em1(IMPC)Mbp>/Msi2<em1(IMPC)Mbp>
- Mst1r (macrophage stimulating 1 receptor (c-met-related tyrosine kinase)): Mst1r<tm2(Mst1r*)Sew>/Mst1r<tm2(Mst1r*)Sew> PMID:17008558
- Nfkb2 (nuclear factor of kappa light polypeptide gene enhancer in B cells 2, p49/p100): Nfkb2<tm1Brv>/Nfkb2<tm1Brv> PMID:9314550
- Nkx2-3 (NK2 homeobox 3): Nkx2-3<tm1Hha>/Nkx2-3<tm1Hha> PMID:10790368
- Nras (Nras proto-oncogene, GTPase): Nras<tm1.1Emfu>/Nras<tm1.1Emfu> PMID:22876308
- Nsun5 (NOL1/NOP2/Sun domain family, member 5): Nsun5<tm2b(EUCOMM)Wtsi>/Nsun5<tm2b(EUCOMM)Wtsi>
- Pcm1 (pericentriolar material 1): Pcm1<em1(IMPC)Tcp>/Pcm1<em1(IMPC)Tcp>
- Phc1 (polyhomeotic 1): Phc1<tm1Os>/Phc1<tm1Os> PMID:9367423
- Pole4 (polymerase (DNA-directed), epsilon 4 (p12 subunit)): Pole4<tm1(KOMP)Vlcg>/Pole4<tm1(KOMP)Vlcg> PMID:29754823
- Pou2af1 (POU domain, class 2, associating factor 1): Pou2af1<tm1b(KOMP)Wtsi>/Pou2af1<tm1b(KOMP)Wtsi>
- Psap (prosaposin): Psap<tm1Suz>/Psap<tm1Suz> PMID:11105903
- Ptp4a2 (protein tyrosine phosphatase 4a2): Ptp4a2<Gt(AQ0673)Wtsi>/Ptp4a2<Gt(AQ0673)Wtsi> PMID:22791713
- Pttg1 (pituitary tumor-transforming gene 1): Pttg1<tm1Sme>/Pttg1<tm1Sme> PMID:11682618
- Pura (purine rich element binding protein A): Pura<tm1Kkh>/Pura<tm1Kkh> PMID:12972605
- Rab39b (RAB39B, member RAS oncogene family): Rab39b<em1(IMPC)Tcp>/Y
- Rassf2 (Ras association (RalGDS/AF-6) domain family member 2): Rassf2<tm1Dlim>/Rassf2<tm1Dlim> PMID:22227519
- Rhobtb3 (Rho-related BTB domain containing 3): Rhobtb3<tm1a(KOMP)Wtsi>/Rhobtb3<tm1a(KOMP)Wtsi> PMID:24923387
- Rps12 (ribosomal protein S12): Rps12<em1.1Nbakr>/Rps12<+> PMID:37272618
- Rps27l (ribosomal protein S27-like): Rps27l<Gt(IST11658B7)Tigm>/Rps27l<Gt(IST11658B7)Tigm> PMID:25144937
- Rras2 (RAS oncogene related 2): Rras2<Gt(OST361011)Lex>/Rras2<Gt(OST361011)Lex> PMID:19561613; Rras2<Gt(OST361011)Lex>/Rras2<+> PMID:19561613
- Selenbp1 (selenium binding protein 1): Selenbp1<tm1Hyama>/Selenbp1<tm1Hyama> PMID:23500078
- Slc14a1 (solute carrier family 14 (urea transporter), member 1): Slc14a1<tm1Ask>/Slc14a1<tm1Ask> PMID:17475664
- Slc25a46 (solute carrier family 25, member 46): Slc25a46<atc>/Slc25a46<atc> PMID:28376086
- Slc7a7 (solute carrier family 7 (cationic amino acid transporter, y+ system), member 7): Slc7a7<em1Lbu>/Slc7a7<em1Lbu> PMID:32504080
- Snd1 (staphylococcal nuclease and tudor domain containing 1): Snd1<em1(IMPC)Tcp>/Snd1<+>
- Tbc1d4 (TBC1 domain family, member 4): Tbc1d4<tm1.1Arte>/Tbc1d4<tm1.1Arte> PMID:21195350
- Tbc1d8b (TBC1 domain family, member 8B): Tbc1d8b<em1(IMPC)Bay>/Y
- Tenm4 (teneurin transmembrane protein 4): Tenm4<em1(IMPC)Tcp>/Tenm4<em1(IMPC)Tcp>
- Tert (telomerase reverse transcriptase): Tert<tm2.1Rdp>/Tert<tm2.1Rdp> PMID:21113150
- Tm4sf20 (transmembrane 4 L six family member 20): Tm4sf20<em1(IMPC)Bay>/Tm4sf20<em1(IMPC)Bay>
- Tmem263 (transmembrane protein 263): Tmem263<em1Gww>/Tmem263<em1Gww> PMID:38241182
- Tnfsf13b (tumor necrosis factor (ligand) superfamily, member 13b): Tnfsf13b<tm1Msc>/Tnfsf13b<tm1Msc> PMID:11509691
- Trim50 (tripartite motif-containing 50): Trim50<tm1b(KOMP)Wtsi>/Trim50<tm1b(KOMP)Wtsi>
- Trim9 (tripartite motif-containing 9): Trim9<em1(IMPC)Ccpcz>/Trim9<em1(IMPC)Ccpcz>
- Trp53 (transformation related protein 53): Trp53<tm1Ldo>/Trp53<+> PMID:11780111
- Trp73 (transformation related protein 73): Trp73<em1(IMPC)H>/Trp73<+>
- Usp28 (ubiquitin specific peptidase 28): Usp28<Gt(EUCE0037g10)Hmgu>/Usp28<Gt(EUCE0037g10)Hmgu> PMID:24687851
- Wwox (WW domain-containing oxidoreductase): Wwox<tm1.1Mald>/Wwox<tm1.1Mald> PMID:19936220
- Zfp160 (zinc finger protein 160): Zfp160<tm1b(EUCOMM)Wtsi>/Zfp160<tm1b(EUCOMM)Wtsi>
- Zfp521 (zinc finger protein 521): Zfp521<tm1Nohk>/Zfp521<tm1Nohk> PMID:24676388
- Zscan10 (zinc finger and SCAN domain containing 10): Zscan10<Gt(285B6)1.1Cmhd>/Zscan10<Gt(285B6)1.1Cmhd> PMID:25111779

Phenotype: decreased spleen weight
reduction in the average weight of the organ that functions to filter blood and to store red corpuscles and platelets
Identifier: MP:0004953
Synonyms: reduced spleen weight
Parent terms: is a small spleen; is a abnormal spleen weight
